lipid droplet
Candidozyma auris, Gene Ontology annotations

An intracellular non-membrane-bounded organelle comprising a matrix of coalesced lipids surrounded by a phospholipid monolayer. May include associated proteins.

Identifier: GO:0005811
Synonyms: adiposome; lipid body; lipid particle
Parent terms: is a intracellular membraneless organelle
Aspect: cellular component
Evidence codes: IEA electronic annotation

Genes annotated directly (1):
- B9J08_004858: located in, IEA
